Gene set: Ventricular Dysfunction, Left
Species: Homo sapiens
Database: Harmonizome dataset HuGE Navigator Gene-Phenotype Associations
Set type: phenotype
Association: gene-phenotype associations by automated GWAS curation
Measurement: genetic association by text-mining

Genes (71):
ERBB2, PPARGC1A, PDE3A, PPARA, CCN2, GRID1, PPARG, AGTR2, LMNA, SLC6A4, SLC25A46, HSPA1B, HFE, MTNR1B, IFNG, MMP2, DDAH2, ACE, KCNE1, MYH6, TGFB1, NOS3, SLC33A1, FCGR3A, CEP85L,
GCLM, MMP3, PALMD, IL1B, CEP120, NFKB1, GOSR2, CALM2, WWOX, PLN, SPP1, MMP7, IL1RN, AGTR1, CYP11B2, LOXL1, TNF, ADRB1, TGFB3, NPR3, SMG6, TIMP1, IL6, ADRA2A, MEIS2,
DMD, MYBPC3, CCR5, HLA-DQB1, MPO, HMGA2, FCGR2A, TSR1, JPT2, NPPB, APOE, SLC35F1, IL10, AMPD1, ENPP1, NOVA1, MMP9, AGT, ADRB2, SRR, IL1A
